# negative regulation of lipoprotein metabolic process (GO:0050748)

Organism: Mus musculus
Source: miEAA, GO Annotations indirect mature

microRNAs (21):
mmu-miR-362-3p, mmu-miR-322-5p, mmu-miR-152-3p, mmu-miR-214-3p, mmu-miR-148a-3p, mmu-miR-195a-5p, mmu-miR-16-5p, mmu-miR-15b-5p, mmu-miR-883a-5p, mmu-miR-148b-3p, mmu-miR-15a-5p, mmu-miR-1907, mmu-miR-329-3p, mmu-miR-1894-5p, mmu-miR-497a-5p, mmu-miR-677-5p, mmu-miR-1906, mmu-miR-1190, mmu-miR-1960, mmu-miR-761, mmu-miR-1968-5p
